cell activation
Bos taurus, Gene Ontology annotations

A multicellular organismal process by which exposure to an activating factor such as a cellular or soluble ligand results in a change in the morphology or behavior of a cell.

Identifier: GO:0001775
Parent terms: is a cellular process; is a multicellular organismal process
Child terms with annotated genes: cell activation involved in immune response (112); egg activation (7); skeletal muscle satellite cell activation (1); platelet activation (28); keratinocyte activation (2); endothelial cell activation (5); leukocyte activation (285); glial cell activation (9); fibroblast activation (2)
Aspect: biological process
Further genes annotated only to more specific terms: 324
Evidence codes: IEA electronic annotation; ISS sequence or structural similarity

Genes annotated directly (3):
- CCL3 (chemokine (C-C motif) ligand 3): involved in, ISS
- PLCG2 (phospholipase C gamma 2): involved in, IEA
- SYK (spleen associated tyrosine kinase): involved in, IEA
